Organism: Homo sapiens
Source: Harmonizome dataset Reactome Pathways 2014
Set type: pathway

Genes (63):
DVL2, FZD1, FZD2, FZD3, FZD4, FZD5, FZD7, FZD8, PARD6A, PRICKLE1, PSMA1, PSMA2, PSMA3, PSMA4, PSMA5, PSMA6, PSMA7, PSMA8, PSMB1, PSMB10, PSMB11, PSMB2, PSMB3, PSMB4, PSMB5,
PSMB6, PSMB7, PSMB8, PSMB9, PSMC1, PSMC2, PSMC3, PSMC4, PSMC5, PSMC6, PSMD1, PSMD10, PSMD11, PSMD12, PSMD13, PSMD14, PSMD2, PSMD3, PSMD4, PSMD5, PSMD6, PSMD7, PSMD8, PSMD9, PSME1,
PSME2, PSME3, PSME4, PSMF1, RPS27A, SCRIB, SMURF1, SMURF2, UBA52, UBB, UBC, VANGL2, WNT5A

Gene set: Asymmetric localization of PCP proteins
Link: http://www.reactome.org/PathwayBrowser/#/R-HSA-4608870
